Organism: Homo sapiens
Source: Alliance of Genome Resources disease annotations
Evidence codes: IDA direct assay

Associated genes (1):
- IL32 (interleukin 32): implicated, IDA PMID:29362599

Disease: chronic cervicitis
A cervicitis that is present for weeks or more.
Identifier: DOID:1513
Parent terms: is a cervicitis
